iModulon: ymiB iModulon
Species: Escherichia coli K-12 MG1655
Database: iModulonDB, dataset precise1k
Function: Unknown
Category: Uncharacterized
Method: independent component analysis of an RNA expression compendium
Expression variance explained: 0.04%

Member genes:
- ymiB (b4672): putative protein YmiB
